Organism: Candida dubliniensis CD36
Source: Gene Ontology annotations
Aspect: biological process
Evidence codes: IEA electronic annotation

Genes annotated directly (1):
- GDB1 (bifunctional 4-alpha-glucanotransferase/amylo-alpha-1,6-glucosidase): acts upstream of or within, IEA

GO term: glycogen biosynthetic process
The chemical reactions and pathways resulting in the formation of glycogen, a polydisperse, highly branched glucan composed of chains of D-glucose residues.
Identifier: GO:0005978
Synonyms: glycogen anabolism; glycogen biosynthesis; glycogen formation; glycogen synthesis
Parent terms: is a glycogen metabolic process; is a glucan biosynthetic process
